# protein localization to chromatin (GO:0071168)

Organism: Drosophila melanogaster
Source: FlyEnrichr library GO Biological Process GeneRIF
Set type: genes linked to the term through PubMed papers that mention both

Genes (10):
cal1, peo, CTCF, dlp, Iswi, cid, asf1, Acf, His3.3A, wge
